Organism: Mus musculus
Source: miEAA, miRWalk GO mature

microRNAs (8):
- mmu-miR-758-3p
- mmu-miR-208a-3p
- mmu-miR-9-5p
- mmu-miR-503-5p
- mmu-miR-146a-5p
- mmu-miR-17-5p
- mmu-miR-30e-5p
- mmu-miR-340-5p

microRNA set: GO0030518 intracellular steroid hormone receptor signaling pathway
